Organism: Candida dubliniensis CD36
Source: Gene Ontology annotations
Aspect: molecular function
Evidence codes: ISM sequence model

Genes annotated directly (2):
- tA(UGC)1: enables, ISM PMID:9023104
- tA(UGC)2: enables, ISM PMID:9023104

GO term: GCA codon-amino acid adaptor activity
A triplet codon-amino acid adaptor activity that recognizes a GCA codon.
Identifier: GO:0033455
Parent terms: is a triplet codon-amino acid adaptor activity
